PMC3702285-cddis2013211x6.pdf-29-ZNF268 ZNF268
Homo sapiens, Enrichr library Rummagene transcription factors

Study: PMC3702285
Set type: gene sets mined from supplementary tables of open-access papers
Resource: https://rummagene.com/

Genes (39):
CAPRIN1, POLK, FOXO1, CREM, MYO6, AP1S2, CDC40, CLK1, SKAP2, ISCA1, BHMT2, PAPSS2, ATE1, PDCD4, TSNAXIP1, PRKACB, IGF1R, LARP1B, STOX2, ITGB1, TRUB1, CRYBG3, ABAT, CARF, JHY,
FBXO30, YME1L1, BOD1L1, MINPP1, CFAP97, RIF1, ANKRD29, ZNF638, TMCC1, ATAD1, HLTF, BIRC2, ZNF365, PDE1A
